# axon development

Organism: Xenopus laevis
Source: Gene Ontology annotations
Aspect: biological process
Evidence codes: IEA electronic annotation

The progression of an axon over time. Covers axonogenesis (de novo generation of an axon) and axon regeneration (regrowth), as well as processes pertaining to the progression of the axon over time (fasciculation and defasciculation).

Genes annotated directly (2):
- l1cam.S (L1 cell adhesion molecule S homeolog): acts upstream of or within, IEA
- zpr1.L (ZPR1 zinc finger L homeolog): acts upstream of or within, IEA

Further genes annotated to more specific terms (26):
- app.L (amyloid beta precursor protein L homeolog)
- ctnna2.L (catenin alpha 2 L homeolog)
- dcc.L (DCC netrin 1 receptor L homeolog)
- dcc.S (DCC netrin 1 receptor S homeolog)
- draxin.L (dorsal inhibitory axon guidance protein L homeolog)
- draxin.S (dorsal inhibitory axon guidance protein S homeolog)
- ephb1.S (EPH receptor B1 S homeolog)
- foxb1.S (forkhead box B1 S homeolog)
- lhx1.L (LIM homeobox 1 L homeolog)
- lhx9.S (LIM homeobox 9 S homeolog)
- nrp1.L (neuropilin 1 L homeolog)
- nrp2.L (neuropilin 2 L homeolog)
- nrp2.S (neuropilin 2 S homeolog)
- pak1.S (p21 protein (Cdc42/Rac)-activated kinase 1 S homeolog)
- plxna3.L (plexin A3 L homeolog)
- plxna4.L (plexin A4 L homeolog)
- plxna4.S (plexin A4 S homeolog)
- rab5a.L (RAB5A, member RAS oncogene family L homeolog)
- rara.S (retinoic acid receptor alpha S homeolog)
- robo1.L (roundabout guidance receptor 1 L homeolog)
- robo1.S (roundabout guidance receptor 1 S homeolog)
- sema3a.L (semaphorin 3A L homeolog)
- sema3a.S (semaphorin 3A S homeolog)
- slit2.S (slit guidance ligand 2 S homeolog)
- spast.L (spastin L homeolog)
- spast.S (spastin S homeolog)

Identifier: GO:0061564
Parent terms: is a neuron projection development
Child terms with annotated genes: axonogenesis (26)
